# Encephalomyelitis

Organism: Mus musculus
Source: miEAA, MNDR precursor

microRNAs (79):
mmu-mir-376b, mmu-mir-93, mmu-mir-151, mmu-mir-30e, mmu-mir-146a, mmu-mir-455, mmu-mir-326, mmu-mir-301a, mmu-mir-20a, mmu-mir-340, mmu-mir-666, mmu-mir-431, mmu-mir-449c, mmu-mir-203, mmu-mir-29a, mmu-mir-181a-1, mmu-mir-320, mmu-mir-337, mmu-let-7e, mmu-mir-31, mmu-mir-99b, mmu-mir-29c, mmu-mir-140, mmu-mir-193b, mmu-mir-652,
mmu-mir-18b, mmu-mir-200c, mmu-mir-342, mmu-mir-181d, mmu-mir-18a, mmu-let-7g, mmu-mir-107, mmu-mir-15b, mmu-mir-381, mmu-mir-489, mmu-mir-328, mmu-mir-135b, mmu-mir-338, mmu-mir-155, mmu-mir-144, mmu-mir-15a, mmu-mir-488, mmu-mir-222, mmu-mir-133b, mmu-mir-98, mmu-mir-146b, mmu-mir-409, mmu-mir-195a, mmu-let-7d, mmu-mir-27b,
mmu-mir-19a, mmu-mir-298, mmu-mir-485, mmu-mir-346, mmu-mir-106a, mmu-mir-30a, mmu-let-7b, mmu-mir-25, mmu-mir-598, mmu-mir-132, mmu-mir-33, mmu-mir-101a, mmu-let-7i, mmu-mir-20b, mmu-mir-221, mmu-mir-212, mmu-mir-134, mmu-mir-106b, mmu-mir-433, mmu-mir-27a, mmu-mir-101b, mmu-mir-181c, mmu-mir-22, mmu-mir-126a, mmu-mir-125a,
mmu-mir-141, mmu-mir-17, mmu-mir-23a, mmu-mir-23b
